GeneRIF Biological Term Annotations
Organism: Homo sapiens
Source: Harmonizome
Statements describing functions of genes distilled from biomedical publications

formreview: NFE2L2, NQO1
egfreceptor: EGFR, TGFB1
hip1related: HIP1, HIP1R
b1b2: CETP, LILRA2
filamenttau: GAPDH, MAPT
csmac: LAT, LCK, MAL, TSG101
csf1receptor: CSF1R, FOSL2, ID2
tip1: ARHGEF16, KCNJ4, TAX1BP3
ironinduced: APAF1, HFE, PON1, SNCA
cd44highegfrlow: CD44, EGFR
cyp2c81: CYP2C19, CYP2C8, CYP2C9
migrationinvasiveness: AHR, AXL
formationfunction: APOH, PGF
coiledcoilmediated: BRCA1, JUNB
formulae: B2M, CST3, SPINK1
b1rdependent: ARRB2, NOS2
quinazoline: EGFR, FOXO3
cttg: LPA, SMTN
c4bpbinding: C4BPA, CFP
tuberculosisspecific: CTLA4, HLA-A, HLA-B, PDCD1
hypertensionassociated: ACSM3, CUL3, KLHL3, MYH9
egfrvav2: CBL, EGFR
handoff: FEN1, MCM10, POLA1
carboxylic: CYP2A6, DGAT1, OBP2A, VDR
breakapart: FOXO1, PTEN, RET, TFE3, YWHAE
egfrviiimediated: CXCR4, EGFR, PTPN11, SIRPA
b1dependent: BCL2L11, CCNB1, CDK1
cdc50a: ATP11C, ATP8A1, ATP8A2, ATP8B1, CDC50A
striate: DSG1, DSG4, DSP, GJB2
myozenin: FLNC, KTN1, MYOZ1
